Gene list: PMC5851872 F1
Species: Homo sapiens
Database: Enrichr library PFOCR Pathways 2023
Study: PMC5851872
Set type: genes read from a pathway figure of a published paper
Resource: https://pfocr.wikipathways.org/

Genes (10):
- FSHB (follicle stimulating hormone subunit beta)
- SMAD2 (SMAD family member 2)
- SMAD7 (SMAD family member 7)
- CGA (glycoprotein hormones, alpha polypeptide)
- SF1 (splicing factor 1)
- SMAD3 (SMAD family member 3)
- GNRHR (gonadotropin releasing hormone receptor)
- EGR1 (early growth response 1)
- ATF3 (activating transcription factor 3)
- SMAD4 (SMAD family member 4)
